# RO1155798-000

Organism: Homo sapiens
Source: Probes & Drugs

Targets (10):
- AGK (acylglycerol kinase): inhibitor; biochemical pActivity 5.7
- CSNK1D (casein kinase 1 delta): inhibitor; biochemical pActivity 6.24
- CSNK1E (casein kinase 1 epsilon): inhibitor; biochemical pActivity 5.92
- JAK2 (Janus kinase 2): inhibitor; biochemical pActivity 6.36
- MAPK14 (mitogen-activated protein kinase 14): inhibitor; biochemical pActivity 6.05
- MAPK9 (mitogen-activated protein kinase 9): inhibitor; biochemical pActivity 5.84
- MAPKAPK2 (MAPK activated protein kinase 2): inhibitor; biochemical pActivity 5.85
- PKN3 (protein kinase N3): inhibitor; biochemical pActivity 5.87
- PRKD2 (protein kinase D2): inhibitor; biochemical pActivity 5.92
- PRKD3 (protein kinase D3): inhibitor; biochemical pActivity 5.96
